Abnormal Tibia Morphology (MP:0000558)
Mus musculus, Enrichr library KOMP2 Mouse Phenotypes 2022

Set type: genes associated with a phenotype
Resource: https://www.mousephenotype.org/

Genes (21):
Phex Duoxa2 Dnase1l2 Bnip2 Col9a2 Cbx6 Rnf10 Pitx1 Col1a2 Sparc Stard10 Aqp9 Tent5a Fbn2 Sik3 Cpap Acsl4 Lrrk1 Cyp27b1 C1rl Hcar1
